GO term: soluble NSF attachment protein activity
Species: Rattus norvegicus
Database: Gene Ontology annotations
Description: Binding to both N-ethylmaleimide-sensitive fusion protein (NSF) and a cis-SNARE complex (i.e. a SNARE complex in which all proteins are associated with the same membrane) and increasing the ATPase activity of NSF, thereby allowing ATP hydrolysis by NSF to disassemble the cis-SNARE complex.
Identifier: GO:0005483
Synonyms: SNAP
Parent terms: is a protein-macromolecule adaptor activity
Aspect: molecular function
Evidence codes: IBA biological aspect of ancestor

Genes annotated directly (2):
- Napa (NSF attachment protein alpha): enables, IBA
- Napb (NSF attachment protein beta): enables, IBA
